Disease: chronic inflammatory demyelinating polyradiculoneuropathy
Species: Mus musculus
Database: Alliance of Genome Resources disease annotations
Description: An autoimmune disease of peripheral nervous system that is characterized by inflammation of nerve roots and peripheral nerves and destruction of the fatty protective covering (myelin sheath) over the nerves. This affects how fast the nerve signals are transmitted and leads to loss of nerve fibers.
Identifier: DOID:5213
Synonyms: chronic inflammatory demyelinating polyneuropathy; chronic inflammatory polyradiculoneuropathies; Chronic Inflammatory Polyradiculoneuropathy; Chronic Inflammatory Polyradiculopathies; Chronic Inflammatory Polyradiculopathy; CIDP
Parent terms: is a autoimmune disease of peripheral nervous system; is a polyradiculoneuropathy; is a demyelinating polyneuropathy
Evidence codes: IEA electronic annotation

Associated genes (1):
- Mmp9 (matrix metallopeptidase 9): marker via orthology, IEA based on MMP9 (Hsa)
